Transcription factor: TIGD4 (tigger transposable element derived 4)
Species: Homo sapiens
Database: ChEA3 tissue library, circulatory
Content: genes co-expressed with the factor in samples of this tissue

Co-expressed genes (300):
ETV7, USP18, SLC8A2, IFIT3, SQSTM1, RIGI, SMTNL1, IFIT5, TEKT1, CMPK2, TECTA, SRMS, NHLH1, ISG15, MX1, IFI6, HELZ2, RSAD2, ACR, ATP2B3, SP6, TRIM14, MC5R, OR7E115P, IFIT1,
DCLRE1CP1, DASS-161H22.6, HERC6, OAS3, SLC25A28, EPSTI1, IFIH1, SHFL, CDC42EP1, FBXO39, STX1A, SNAPC1, RTP4, RP1-102E24.6, OAS2, OAS1, TWNK, PLAC8L1, TDRD7, MIA-RAB4B, IFITM1, OASL, FAM194C, VWA3A, ARL14,
PYY2, CMTR1, LRRC59, MAJIN, HPX, LRIT3, IRF7, KCMF1, SAMD9, NXF5, HSD3B2, RRH, USP36, ZNFX1, NLRP9, GDF15, HSD17B3, UNC5CL, RP4-641G12.3, SP110, NOP14, SLC10A5, RP11-1277A3.2, RRN3, AOC2,
CEACAM20, DHX58, DTX3L, EPHA8, ZRSR2P1, PATL1, PARP10, AMH, FOSL1, NPBWR1, OR2K2, SLC35G2, FUT7, PNPT1, CYP1A1, RP11-113K21.3, GJB5, DDX60, NEURL3, SMIM23, SHISA5, DDX60L, ERN1, TAP2, MIPEPP3,
PML, BATF2, IFNA20P, GTPBP4, GNAT1, IFIT2, DDX31, ALG2, ATF4, IFI16, TRIM21, TRIM26, GJB4, PARP9, TRPM1, GNG3, CLASRP, RPS20P23, PYY, MX2, PPP1R18, TAP1, NLGN3, BCAN, LY6G6C,
SHLD3, PRDM10, SLC6A13, HERC5, ALKBH1, GAL3ST1, AC068134.10, EIF4G1, RP11-476C8.2, SUPT6H, RP11-55J15.2, BRAP, HSPA9, PPAN-P2RY11, TRIM25, RP11-1319K7.1, RP11-195E2.2, CYP21A1P, EPHA2, PISD, BNIP5, REM2, YRDC, GPATCH1, KLRG2,
MYD88, NOL10, ATE1OSP, LY6E, RP11-686D22.3, HLA-DOB, SLC5A11, TICAM1, ABCB11, RIPOR1, N4BP1, RP11-466G12.3, CTRB2, CCNB3, ANO7L1, RP11-6L6.2, RP11-195E2.1, RAD23BP3, PALM2AKAP2, FBRS, UBQLNL, OGFR, DHX37, NOL11, PTBP1,
SLC15A3, CTRB1, ACSM4, TLR9, CDV3, GMEB2, METAP1D, RP11-2C24.5, C16orf96, AP3D1, RP11-108F13.2, FOXA3, HGFAC, IFNB1, LLNLR-304A6.2, PNO1, FAM24B, SPATS2L, UBE2L6, KCTD5, MATN1, PRDM4, CUZD1, PALB2, FCF1P2,
DGCR8, SH2D4B, ZNF296, CD274, GABRR2, RNF114, ODC1, GAL3ST2, IFI27, ENDOU, VPS37C, ADAR, NCOR2, DNAJC11, ATXN1L, PRSS3P4, ZYX, ATP6V1G2-DDX39B, UTP25, FARSA, GRIK4, PPRC1, RRS1, KCNG3, NOXRED1,
SUPT5H, IFI44, SAP130, BRPF3, ZNF705EP, SRP68, ZNF319, XPO5, GPR142, SURF6, CLDN6, STRN4, CPLX3, NDUFA5P8, RBCK1, UNC93B1, OVGP1, TEKT5, PRPS1P2, FNDC8, TSSK5P, IL15RA, ZNF697, DDX21, SP140L,
TFB2M, OR10J3, SPHK1, PPP1R15A, IFITM3, SPMIP4, ZNF385A, RASSF1, RMC1, KIFC3, RNF133, FAM216A, ZNF598, GH1, RNF6, RP11-126O22.10, IFNA22P, KRT8P12, MAIP1, PABPC1L2B, NR1D1, OSGIN1, TRIM22, EFCAB8, AC079325.5,
SMAD3, RP5-1055C14.6, SLC12A7, ZNF777, RP11-677M14.5, FERMT3, GPR75, ZBTB49, FUCA1P1, OLFM5P, RP11-1348G14.6, ARTN, AC016831.6, RP11-694I15.7, CANX, SEC23B, ZNF316, RP11-287D1.3, CCNP, RP11-17M15.2, IPPK, ADPRS, AKAP17A, RMDN3, IL4I1
